oblique facial cleft
Mus musculus, Mouse Genome Informatics, Mammalian Phenotype annotations of single-gene genotypes

presence of a facial fissure that runs from the lower lid edge to the lower edge of the nasal opening that results from a deficient fusion of the epithelium of the lacrimonasal duct

Identifier: MP:0008799
Parent terms: is a facial cleft

Genes whose perturbation gives this phenotype (1):
- Sumo1 (small ubiquitin-like modifier 1): Sumo1<Gt(RRQ016)Byg>/Sumo1<+> PMID:16990542
